# negative regulation of tumor necrosis factor-mediated signaling pathway

Organism: Macaca mulatta
Source: Gene Ontology annotations
Aspect: biological process
Evidence codes: IEA electronic annotation; ISS sequence or structural similarity

Any process that decreases the rate or extent of the tumor necrosis factor-mediated signaling pathway. The tumor necrosis factor-mediated signaling pathway is the series of molecular signals generated as a consequence of tumor necrosis factor binding to a cell surface receptor.

Genes annotated directly (2):
- ADIPOQ (adiponectin, C1Q and collagen domain containing): involved in, IEA; ISS
- GAS6 (growth arrest specific 6): involved in, IEA; ISS

Genes annotated directly: involved in, IEA (15):
- NAIP (NLR family apoptosis inhibitory protein)
- XIAP (X-linked inhibitor of apoptosis)
- ANXA4 (annexin A4)
- H2BC11 (H2B clustered histone 11)
- F2RL1 (F2R like trypsin receptor 1)
- BIRC7 (baculoviral IAP repeat containing 7)
- TRAIP (TRAF interacting protein)
- APOA1 (apolipoprotein A1)
- NOL3 (nucleolar protein 3)
- CCDC3 (coiled-coil domain containing 3)
- NR1H4 (nuclear receptor subfamily 1 group H member 4)
- GPS2 (G protein pathway suppressor 2)
- PYDC2 (pyrin domain containing 2)
- RAD51D (RAD51 paralog D)
- TAX1BP1 (Tax1 binding protein 1)

Identifier: GO:0010804
Synonyms: negative regulation of TNF signaling; negative regulation of TNF-mediated signaling pathway; negative regulation of tumor necrosis factor-mediated signalling pathway
Parent terms: is a negative regulation of cytokine-mediated signaling pathway; is a regulation of tumor necrosis factor-mediated signaling pathway
Regulates: negatively regulates tumor necrosis factor-mediated signaling pathway
